Gene set: TE8 OESOPHAGUS
Species: Homo sapiens
Database: Enrichr library Cancer Cell Line Encyclopedia
Set type: genes highly expressed in a cancer cell line relative to other lines
Resource: https://portals.broadinstitute.org/ccle/home

Genes (119):
MRTFA, DIO3, ENPP6, ZNF251, CALML3, FLJ16779, WASHC5, RYR1, B3GALT6, MMP10, CCL7, EFR3A, LINC01711, ZNF365, SARDH, LAMC3, ADO, NTAQ1, CCN5, LMO1, PHF20L1, TSPAN2, NKAIN4, ZNF250, LOC100272217,
ZNF252P, ATAD2, TPPP3, TMEM65, ROR2, ARFGAP1, ARC, SEC14L4, AJAP1, ZNF7, KMT5B, FABP4, LANCL2, PTPRS, LOC91948, WBP2NL, CCDC6, FADD, CARNS1, KLHL26, ZER1, KCTD17, SALL4, DIRAS3, SNORD114-3,
TLL1, FBXL21P, NRBF2, NDUFS8, NAP1L2, ADAMTS13, HPCAL4, ARID5B, YTHDF1, TAF7L, REEP3, RNF139, TRIB1, C5AR1, CRLF1, COMP, IFNE, CIMAP1C, LOC100507257, SLC5A12, ZNF16, SLC22A17, CHRNA9, JMJD1C, KRT75,
APCDD1L, MINAR1, LOC144571, BEGAIN, CAMTA1, DCLK2, C1QTNF12, LINC00313, PPFIA1, ZNF469, LOC84989, FAM91A1, FAM43B, RTKN2, CCN4, MEG3, IGFL2, ROS1, SEC61G, NSMCE2, LHB, HTR2C, IL11, SORCS2, CNFN,
SLC52A1, ZNF572, GABRD, CILP2, CYP24A1, EGR2, VWA1, DEFB126, IGFL1, SH3GL3, SIRT4, CDK1, EGR4, KCNK15, MMP13, SLC17A7, NUDT10, TTPAL, TRIML2
